HAND2-AS1
Homo sapiens, Enrichr library lncHUB lncRNA Co-Expression

Set type: genes whose expression correlates most with the named gene across public RNA-seq samples
Resource: https://amp.pharm.mssm.edu/lnchub/

Genes (100):
- AKAIN1 (A-kinase anchor inhibitor 1)
- AMPD2 (adenosine monophosphate deaminase 2)
- APLP1 (amyloid beta precursor like protein 1)
- ATP1A3 (ATPase Na+/K+ transporting subunit alpha 3)
- BEGAIN (brain enriched guanylate kinase associated)
- BEX1 (brain expressed X-linked 1)
- BSCL2 (BSCL2 lipid droplet biogenesis associated, seipin)
- CAMK4 (calcium/calmodulin dependent protein kinase IV)
- CDH18 (cadherin 18)
- CDK5R2 (cyclin dependent kinase 5 regulatory subunit 2)
- CELF3 (CUGBP Elav-like family member 3)
- CELF4 (CUGBP Elav-like family member 4)
- CELF6 (CUGBP Elav-like family member 6)
- CFAP20 (cilia and flagella associated protein 20)
- CHGA (chromogranin A)
- CHGB (chromogranin B)
- CHRFAM7A (CHRNA7 (exons 5-10) and FAM7A (exons A-E) fusion)
- CHRNA3 (cholinergic receptor nicotinic alpha 3 subunit)
- CHRNB4 (cholinergic receptor nicotinic beta 4 subunit)
- CPLX2 (complexin 2)
- CYB561 (cytochrome b561)
- DBH (dopamine beta-hydroxylase)
- DDC (dopa decarboxylase)
- DGKK (diacylglycerol kinase kappa)
- DRD2 (dopamine receptor D2)
- DRGX (dorsal root ganglia homeobox)
- DUSP26 (dual specificity phosphatase 26)
- DYNC1I1 (dynein cytoplasmic 1 intermediate chain 1)
- EEF1A2 (eukaryotic translation elongation factor 1 alpha 2)
- EGFLAM (EGF like, fibronectin type III and laminin G domains)
- EML5 (EMAP like 5)
- FAIM2 (Fas apoptotic inhibitory molecule 2)
- FAM162B (family with sequence similarity 162 member B)
- FAM163A (family with sequence similarity 163 member A)
- GCH1 (GTP cyclohydrolase 1)
- GNG4 (G protein subunit gamma 4)
- GPR22 (G protein-coupled receptor 22)
- GPRASP1 (G protein-coupled receptor associated sorting protein 1)
- HAND1 (heart and neural crest derivatives expressed 1)
- HAND2 (heart and neural crest derivatives expressed 2)
- HNRNPUL2-BSCL2 (HNRNPUL2-BSCL2 readthrough (NMD candidate))
- HTATSF1 (HIV-1 Tat specific factor 1)
- INA (internexin neuronal intermediate filament protein alpha)
- INSM1 (INSM transcriptional repressor 1)
- INSM2 (INSM transcriptional repressor 2)
- KCNG4 (potassium voltage-gated channel modifier subfamily G member 4)
- L1CAM (L1 cell adhesion molecule)
- MAB21L1 (mab-21 like 1)
- MAB21L2 (mab-21 like 2)
- MRAP2 (melanocortin 2 receptor accessory protein 2)
- NEUROD4 (neuronal differentiation 4)
- NT5DC2 (5'-nucleotidase domain containing 2)
- PAK3 (p21 (RAC1) activated kinase 3)
- PCBP3 (poly(rC) binding protein 3)
- PDZD8 (PDZ domain containing 8)
- PHOX2A (paired like homeobox 2A)
- PHOX2B (paired like homeobox 2B)
- PLCD4 (phospholipase C delta 4)
- PRCD (photoreceptor disc component)
- PRLHR (prolactin releasing hormone receptor)
- PROKR1 (prokineticin receptor 1)
- PTPRN (protein tyrosine phosphatase receptor type N)
- RAB3C (RAB3C, member RAS oncogene family)
- RALYL (RALY RNA binding protein like)
- RGS4 (regulator of G protein signaling 4)
- RIMBP2 (RIMS binding protein 2)
- RIPPLY2 (ripply transcriptional repressor 2)
- RUNDC3A (RUN domain containing 3A)
- SCG2 (secretogranin II)
- SCG5 (secretogranin V)
- SCN3B (sodium voltage-gated channel beta subunit 3)
- SEZ6L2 (seizure related 6 homolog like 2)
- SHF (Src homology 2 domain containing F)
- SLC10A4 (solute carrier family 10 member 4)
- SLC18A1 (solute carrier family 18 member A1)
- SLC18A2 (solute carrier family 18 member A2)
- SLC24A2 (solute carrier family 24 member 2)
- SLC35D3 (solute carrier family 35 member D3)
- SLC6A2 (solute carrier family 6 member 2)
- SPOCK3 (SPARC (osteonectin), cwcv and kazal like domains proteoglycan 3)
- ST8SIA3 (ST8 alpha-N-acetyl-neuraminide alpha-2,8-sialyltransferase 3)
- STMN2 (stathmin 2)
- SYP (synaptophysin)
- SYT2 (synaptotagmin 2)
- SYT4 (synaptotagmin 4)
- TAGLN3 (transgelin 3)
- TBX20 (T-box transcription factor 20)
- TCEAL7 (transcription elongation factor A like 7)
- TERF2IP (TERF2 interacting protein)
- TH (tyrosine hydroxylase)
- TLX2 (T cell leukemia homeobox 2)
- TMEM130 (transmembrane protein 130)
- TMEM179 (transmembrane protein 179)
- TMOD1 (tropomodulin 1)
- TPBGL (trophoblast glycoprotein like)
- TSTD2 (thiosulfate sulfurtransferase like domain containing 2)
- TTC8 (tetratricopeptide repeat domain 8)
- UNC5A (unc-5 netrin receptor A)
- UNC80 (unc-80 subunit of NALCN channel complex)
- VWA5B2 (von Willebrand factor A domain containing 5B2)
